# coronary restenosis

Organism: Homo sapiens
Source: Alliance of Genome Resources disease annotations
Evidence codes: IAGP association of genotype and phenotype; IDA direct assay; IEA electronic annotation; IEP expression pattern

Recurrent narrowing or constriction of a coronary artery following surgical procedures performed to alleviate a prior obstruction.

Associated genes (17):
- BCHE (butyrylcholinesterase): implicated, IAGP PMID:17275003
- CDH13 (cadherin 13): marker via orthology, IEA based on Cdh13 (Rno)
- CXCL10 (C-X-C motif chemokine ligand 10): marker, IEP PMID:14578618
- CXCR3 (C-X-C motif chemokine receptor 3): marker, IEP PMID:14578618
- HMOX1 (heme oxygenase 1): implicated, IAGP PMID:16020495
- ITGB2 (integrin subunit beta 2): implicated, IAGP PMID:11703955
- LOX (lysyl oxidase): implicated via orthology, IEA based on Lox (Rno)
- MAPK1 (mitogen-activated protein kinase 1): implicated via orthology, IEA based on Mapk1 (Rno)
- MBL2 (mannose binding lectin 2): implicated, IAGP PMID:15790942
- MMP7 (matrix metallopeptidase 7): marker via orthology, IEA based on Mmp7 (Rno)
- MYC (MYC proto-oncogene, bHLH transcription factor): implicated via orthology, IEA based on Myc (Rno)
- NPY5R (neuropeptide Y receptor Y5): marker via orthology, IEA based on Npy5r (Rno)
- OAZ1 (ornithine decarboxylase antizyme 1): implicated, IAGP PMID:17761941
- SPP1 (secreted phosphoprotein 1): implicated, IDA PMID:16373617
- TNF (tumor necrosis factor): implicated, IAGP PMID:16319143
- TP53 (tumor protein p53): implicated, IAGP PMID:14740296
- UCP3 (uncoupling protein 3): implicated, IAGP PMID:17786284

Identifier: DOID:4247
Synonyms: coronary restenoses
Parent terms: is a coronary stenosis
